Organism: Homo sapiens
Source: ChEA3 tissue library, fibroblast
Content: genes co-expressed with the factor in samples of this tissue

Co-expressed genes (300):
MTA1, ZBTB12, ACIN1, PRRC2A, SYNGAP1, CARM1, PRR12, SMARCD1, LLGL1, PLCG1, SRRM2, NACC1, FBXL19, SPINDOC, ATXN2L, TCF3, ATXN7L3, BAG6, SYMPK, EEF2, NLGN2, DLG4, GLYR1, GANAB, ILF3,
HIRA, MINK1, SNRNP70, PTBP1, KHSRP, CCAR2, SREBF2, CNOT3, DAG1, APP, TMEM94, TRAF7, HNRNPUL1, NEURL4, ZC3H7B, CPSF7, TAF15, UBTF, PRKCSH, INTS1, SF1, U2AF2, KMT2B, MAML1, HNRNPL,
WDR6, CPSF1, UNC119B, APH1A, PELP1, TRRAP, SCRIB, ATP1A1, LENG8, SELENON, CDC42BPB, FOXO4, STRN4, PEX5, DLST, ITM2C, COPG2, NHSL3, MEGF8, GRK2, XPO7, SENP3, HTT, LPCAT1, ZNF512B,
VAV2, BTBD2, GSK3A, RABL6, CLSTN1, SNRNP200, ZMYM3, GIGYF1, DDX39B, BCL9, SMG5, ATN1, GPR107, NBEAL2, INPPL1, CASC3, ZMIZ2, ANP32A, CHTF8, USF2, MOGS, SMO, HNRNPA3, TRIM28, SRRT,
UPF1, RNF44, BAHD1, TOMM20, GTF2H4, LDB1, RAPGEF1, TEAD2, NELFB, AP2B1, CSNK1G2, SCAF1, PGGHG, ERF, HNRNPUL2-BSCL2, FGFR1, GGA3, ATP2A2, ERBB2, RAB11FIP3, REPIN1, HNRNPA0, GTF2I, WDR82, DGKZ,
CAD, RCC2, KHDRBS1, HCFC1, MAZ, TNPO2, SF3A1, DCAF15, PTPA, AGRN, SCAP, MID1IP1, TTYH3, ANAPC2, EPHB4, TBC1D16, POLR2A, PRPF8, ZNF664, VARS2, MGRN1, SH3GLB2, NFE2L1, MDC1, OBSL1,
CMTM4, PTPRF, WDTC1, GCN1, CMTR1, REXO1, GNB1, CHERP, TMEM259, SF3A2, CHD4, CELSR3, HDGF, USP19, DBN1, UBA1, RGP1, DGCR2, ZNF687, MED25, ABL1, PLXNB1, CNOT12, SLC25A29, SLC6A8,
SND1, ARHGEF11, MED12, MLLT1, PATZ1, HDAC1, MARK2, PLCB3, SAFB, C15orf62, CBX1, FSCN1, AFDN, TAF1C, MLEC, EXTL3, MTA2, DDX17, SRCAP, ARAP3, DAB2IP, ARF3, SH2B1, LZTS2, GDI1,
KMT2D, RERE, NOP9, PPP6R1, STAT5B, BCR, RPL7A, RCOR2, KDM2A, RAVER1, TMEM63B, CIC, MEX3A, UBP1, RBM15B, PABPC1, NECTIN2, AP2A2, PIP4K2B, TAB1, INO80E, CEP170B, ZNF592, VANGL2, MED24,
CBX2, B4GALNT3, GTF2IP4, ATP11A, EXOC7, TBKBP1, PSMD3, DVL3, CTNND1, ANO8, COL18A1, HNRNPM, FBRSL1, GNAS, RAC3, PHF13, SUPT6H, ZNF865, ADAR, AARS1, MAN2B1, SH3BP1, ARHGEF25, BLTP2, EIF4G1,
GTF3C1, DENND11, PRRC2B, UBFD1, AXIN1, SMARCA4, DCAF8, PYGO2, PCBP2, TAOK2, KDM5C, VARS1, YAP1, EDC4, AP2A1, DYNLL2, DNM2, KIFC2, PRKACA, KDM1A, RHOT2, UBAP2L, PLXNA1, UBE2E1, TBC1D9B,
CLSTN3, BCL9L, CNOT1, FAM193B, ARHGAP39, RAD23B, HNRNPA1, PIP5K1A, UBE4B, FLNA, FKBP10, MAPKAPK2, SEC16A, LEMD2, CALM3, CAPN15, KDM4A, ADCY6, SKI, ARFGAP1, NUMA1, DNAJB2, GALNT2, RPS9, SSRP1

Transcription factor: PBX2 (PBX homeobox 2)
